# H3K4me3_Pancreatic Islets (part 2 of 2)

Organism: Homo sapiens
Source: Harmonizome dataset Roadmap Epigenomics Histone Modification Site Profiles
Set type: histone modification site profile
Association: gene-histone modification site profile associations by modification of histone near gene in cell or tissue
Measurement: histone DNA-binding by ChIP-seq

Genes, continued:
MTRFR PAK1IP1 NR1H3 AP3B1 UTP14A ILDR1 STARD10 SHLD1 CLGN SNORD45A TMEM106A EFTUD2 RNF2 SETMAR RTL8C TMCO1 FHIP1A ZNF524 ALDOA PEX16 SEC22C RPP38 FOXA3 LINC00339 QSOX2
SPATA24 SLC25A46 RUFY2 CD58 TEFM ZNF300 MED12 INSYN1 NIF3L1 MIR744 KLHDC9 DPY30 MAP3K6 GPC5 ZNF813 KLHL41 EBP LIMK2 DUS4L ZBTB48 CRB1 LPGAT1 EBNA1BP2 CLDN12 SNORD71
LRCH2 CHL1 GOLT1A AIFM2 CEP112 ALKBH6 INPPL1 PRR14 MED20 ZNF616 FAM174B SPOUT1 NOL6 DROSHA CMTR1 PMF1-BGLAP TBX6 CORO7 HSD52 SASH1 TMEM139 PEX5 BORCS6 CREBL2 SMARCD3
MIGA2 MRPS18C GMEB1 ADK POMGNT2 TANGO6 IMPDH2 C11ORF48 PPP2R3C CAMSAP3 HYMAI PYROXD1 ANKRD65 POLR3H RGL3 SLC46A3 MRM3 GADL1 IFT74 LGR4 NMUR2 ZDHHC4 CCDC50 FAM222B SEC11C
CTH TMEM8B ZSWIM2 PDK2 PELI1 INPP4A IKBKB TDP1 FBXL18 DMAC2 ASTE1 LRRC1 NEIL3 AP1AR ANO8 CTPS2 PPFIA2 NAGLU BIK ATP6V1G2 CAPZA2 PON2 EMSY OXCT1 JADE1
GOLGA3 PNMA8A RANGAP1 PRMT7 PSMC3IP CCL2 CCT2 CXCL3 ZSCAN25 TMEM181 GMPR CXCL16 BRWD1-AS1 BZW1 C1QTNF3 SLC35E4 KATNAL2 TMOD1 SLC35G2 HNRNPM KIF27 MORN2 CFAP206 RNASEK RGL2
MAPK13 SRP14 CA13 RNF146 RHBDD1 UNC119 FBXL4 IL12A GRWD1 NTRK2 XAB2 MRPL9 ROMO1 FRAS1 SNUPN ZNF37BP RPS5 PLBD2 TNFRSF21 BIVM PTCH2 ZNF468 TRMT5 INTS3 H2AX
NDUFB7 ZNF112 MIR4645 CREM TMEM17 UBE3B GSPT1 ZNF833P CCKAR PCTP AGBL2 ACOT8 CAMKMT METAP1D GMCL1 ZNF702P DUSP28 NDUFS1 PIF1 EIF1AY ADAMTS19 CFAP210 ASB8 IL6R PUS10
SAAL1 PDAP1 NAA38 ANXA10 SLF2 ZNF223 CSTF1 OXSR1 POLG2 PRCP NCAPH MGME1 ZNF202 DRC2 HMMR SCARNA16 ABCB7 NENF FMN2 PIH1D2 TSKU SNORA50C C17orf107 NOL10 ZRANB3
STAT2 ZNF572 DCTN5 C14orf93 PPWD1 ERI2 ATG4C FKBP15 ZNF652 SLF1 DYNLRB1 ESS2 TMEM35B CYP39A1 PHETA1 POLD3 GTPBP2 BLOC1S5 DHFR CLNS1A GSR CFAP221 TKFC MIR3666 PCBP1-AS1
GPAM EIF5A MIR3199-1 SH2B1 REEP3 POLB PCYT1A METTL2A STON2 WDR4 MTX1 OAZ1 HDAC3 CENPK LINC00265 PTPN11 VCAN PORCN NUP98 DDHD2 RCBTB2 MARCHF9 POLR1B LOC155060 NWD1
AHI1-DT RCL1 PLAAT5 MTERF4 PET100 TTLL7 MTIF2 MRI1 DNAH6 BNIP1 PRKCI MIR1253 EPHA7 FAM3B CPT2 TMEM138 LOC145837 TAF3 TRPM7 WBP2NL YJU2 NMI HPSE NUDT16L2P ARHGEF9
DAB2 GLUL C8orf48 UEVLD PAK2 SERPINB1 STXBP1 SNORD114-21 ZNF266 DNAL4 LINC00685 H4C8 BBS12 AMDHD1 TRNP1 ERICH3 RAB2B RGS5 SAMD9L BOLA1 RBL2 SPRY4 PARP6 ZBTB33 DNAAF19
UBXN7 ST7L TICAM1 FPGT XRN2 BLM AADAT COMMD10 DIRAS3 NDUFA7 STXBP3 CCDC175 TMEM154 DOP1A LOC554223 FGF10 OCLN REEP5 PLEKHM3 SLC25A5-AS1 MYO5C ZRSR2 TIMMDC1 SGK1 KIF20B
ZMPSTE24 ST6GALNAC3 GALNT4 FAF1 MFN2 DBP DDX6 SLC30A6 PHYHIP ZNF774 PFKM KCNA6 NIT1 CREB3L4 NRDE2 SETD1A SLC29A1 IDNK UBE2E1 TIMELESS HSD17B4 NBR2 RRP7A RPP30 ZFP1
DDB2 TRMT13 LOC400940 IL4I1 NUDT13 B9D2 USP15 SMCR8 MAEA TMEM161B BLOC1S2 LINC01600 TAF1C FUT4 SLC25A12 FDXACB1 SHH ENO4 DCX FAM204A B3GNT9 MACROH2A1 MGC12916 OGDHL TOR2A
GPRC5B DZANK1 ZMYM1 LSR CSTF2 SUPT4H1 CFAP65 ZSCAN2 LRMDA ZDHHC6 HLA-L FGF12 ZNF628 MYEF2 CSNK1G1 PEA15 MYLIP AK2 TUBGCP5 UROD CFAP299 GORAB JAM2 ZNF630 WNT5A
C1RL-AS1 STMP1 NDUFB11 CWF19L2 SCRN1 ZNF343 ZNF704 ZNF614 PSME1 MRAS PHGDH FAAP24 THSD7A SMC5 CRB3 SLC7A6OS MCAT C22orf39 NPAS4 NGDN SYTL4 H2BC10 CYB5A TOP1MT R3HDM1
ZNF846 PCBP2 LOC728024 ZNF230 ETFB TEKT3 ZFHX4 RASAL1 LUZP2 KCNIP2 MKS1 NDUFS3 TAB3 ZNF506 RELL2 LNPEP ASAH2B BLZF1 MAP1S DNAI7 CPAP TROAP VPS50 LOC100270804 ENDOV
LPIN3 ATP1A1-AS1 MIRLET7I C2CD4D NOC3L TOMM34 HSPA1L CWC25 ZNF286A TAF1A MRPL39 FKBP1B ACOX3 N4BP2L2 AARS2 SFR1 EIF4EBP1 LOC100128288 NUCKS1 COMMD4 CADM2 THBS3 H2AC25 SNORD27 BORCS7
COPB2 MT1A DHRS4L1 ZNF491 HEATR5A CDC42EP3 LINC00336 FAHD2A SAE1 SH2D4A MSX2P1 EIF5B ZNF501 TARS3 STK16 ARPC4-TTLL3 COPS3 NT5C3B TRIM6-TRIM34 COA1 ZNF485 FKBP7 TAPBPL ZNF445 EMP2
KIAA1586 MRPL16 MRPL27 PRPF6 FBXO4 PACC1 PI4K2A ATP5MK MMACHC ACD CRIP3 ZNF490 ITPRIPL2 AGGF1 XPO4 TMTC3 LRRC49 TMEM268 AHI1 LOC100294362 LOC100128531 BRSK1 CCN2 KPNA1 RMP64
CIMAP3 FASTKD4 GRIN3A VTI1A MIR4278 EIF3D MX1 GGA2 CDC16 TTC16 ZNF738 GLP1R TUBA4B MAD2L1BP PSME2 PAIP1 C3orf62 RPAP2 NCK1 OLA1 PEX13 C1orf122 SYNE4 IFI44L NGRN
IL7 WBP11 RFX5 CFAP126 TMEM74B CCDC28A RTN1 LOC100133091 FANCI SEC14L2 STARD3 EHD4 TMEM244 CHCHD1 CCSER1 CALM1 YIPF6 KIF3A BATF2 RNF38 TOP2A ACOXL ZNF451 LOX TMEM134
TRAPPC8 MRPS17 GPR135 LYRM2 MRPL15 SLC25A44 ZNF791 LBR ZNF578 BBX SMARCD1 ZSCAN30 ARMC3 GLOD4 EGR4 MMP24 SYS1 CFAP52 LYSMD1 TKT DRC7 SNORA26 RNF167 SNORD46 SOCS2
KLHL12 LOC100507564 AGTR1 NDUFA13 HSPA6 GOLPH3L RBP1 GHDC TBC1D12 TMSB15B HCG25 RIT2 HARS2 MAPT UBE2G2 MAOA ZNF260 SLC26A7 NCOA7 IFI6 SPG21 CUL2 DYRK3 GET1 EEFSEC
LNPK ALDH4A1 RBM41 SERAC1 IFT56 ANKRA2 PLPBP NMBR SMUG1 LOC642846 MIER1 NUP133 PINK1 ZNF79 VWA5B1 KATNB1 MAGED1 HAUS5 PIGG ARAP1 MIR648 MRPL45 SLC25A14 MOB4 BRF1
UPF1 GATM HNRNPUL1 SCAND2P BTN2A3P NDST4 MED29 AP4B1 KANSL3 SOD1 ZNF254 PRMT3 PCOLCE2 PLGRKT MTRF1 SNORD58A FITM2 ZNF175 CYB5R1 RPL7A HPS6 CCDC71L PWP2 UBE2G1 AREL1
PTPMT1 ZNF670-ZNF695 HAVCR1 WDR33 RPP40 DNMT1 SDHAF4 TTC4 GGCX AGK NEMP1 MIR3936HG IRF2 AAGAB SRD5A3 SLC35A2 POC1A SP5 SRGN PGLS PEX11B TIGD6 SF3B3 PDCD7 RHOV
HEATR3 STT3A GDAP1 NOA1 PSMD7 ZNF473 RFPL2 POLR1E TOPBP1 ANKRD35 APOH CDK5 MMRN1 GFOD3P CEP83 LRRIQ3 CAB39 PRPF4 CMTR2 PAFAH2 RABGGTA IRX3 ZXDA ACSL6 YAP1
ANXA3 RTL8A TMEM68 STAMBP ZNF565 WDR76 EPB41L3 POC5 PCDHGA6 NEK11 ODAD4 HOMER3 RPAP1 DDO RPL13 SEC14L1 DTD1 RPS6KA4 ALKBH3 MYLK MTMR12 RPIA RANBP10 RSPH9 APPL2
THOC3 TCEANC EFCAB10 RNF186 ZBTB14 ZNF727 GAL3ST4 UFM1 SAC3D1 PES1 CDH12 RPL19 DIS3L TMEM106C PROCR FARSB FRS2 GM2A SBDSP1 PTPRZ1 PIANP SLC25A38 ETV4 POLR3F TMEM267
FRMPD4 C9orf72 LOC645513 TGM2 LOC100272217 TRIM38 ZNF778 VPS33A CENPU L3MBTL4 SRSF11 TRIM14 PARP12 XPO5 PARP15 TRMT10A LINC03042 CCDC69 FZD6 QRSL1 RPL29 AJUBA FRA10AC1 TMEM158 ACTA2
PXMP4 ESRP1 DDX41 ZNF354B CIDECP1 AHSA1 FSIP2 FECH MIR3973 PANK1 CHIC1 ZSWIM1 TBCEL SNHG28 LRRC4C ZNF107 PIGF TOR3A URM1 PNPLA3 ECD VGLL3 BDNF ARHGAP22 ZNF326
FANCE ZNF43 PRKG1 PRNP FOXRED2 MIR1468 ADAP2 POLR3B TMEM177 WDR19 FNDC3B SLC35A3 ZNF271P FGFR1OP2 C5orf63 MRPS16 HAX1 RPL23AP82 CABLES1 UQCRQ SPDL1 CCDC7 TXNDC15 MRNIP OSCP1
RASL10B MTARC2 PIBF1 KIF18B TMOD3 PACRG DMAC1 WDR1 ACTR5 H2BC6 CWC22 ERLIN1 RDM1 SEC11A ZNF462 UGGT1 RBL1 GPN1 EMCN LRTOMT ZCCHC17 CFAP251 COMMD8 USP35 AURKA
CORO7-PAM16 TOX4 P2RY1 DNAAF4-CCPG1 DEPDC1 ECPAS RPL21P28 DNAJC28 SSRP1 SPA17 ZNF883 DDX27 ALG14 TXN2 LOC100268168 FLJ22184 CDK5RAP1 HYDIN LOC728752 SYT12 IFT52 VDAC1 IMMP2L ULK4 SFT2D3
IFIH1 SPEF2 RAD54B ZNF432 NLRP14 THOC1 ECHDC3 SHMT1 CD40 H2BC5 PCDH18 UCHL1 ERCC8 EFCAB12 OGDH ALDOC BCL7B FRG1BP CFAP107 PHAF1 NUDT6 TMEM9B RCC2 NXPH1 CDK16
ATP5MC1 NBL1 COPB1 HMGN4 SWSAP1 BRINP2 SLC12A6 VRK3 FGL1 IGFBP6 VPS25 ZNF35 PTGR1 RUVBL1 MRPL17 LOC654342 SNHG12 MTG1 ANKS4B TNFRSF19 RXFP3 IMMT DTD2 ZNF845 CAGE1
NEK9 OSTM1 NIT2 COL5A2 CARHSP1 CCAR1 TLR3 GBE1 SPC25 MIR125B1 LOC100132891 SYNGR1 HUWE1 DDHD1 PLBD1 SNORD74 MANBAL RORC PRR11 CYB561D2 NCALD TCEAL5 RBPJ ORMDL2 PRPF38A
RIDA SNORD139 PPP1R3E PHACTR4 IDH2 PRKAG1 ACAD8 GNG7 UCP2 NDFIP2 CSE1L SINHCAF CAPNS1 LATS1 CAPZA1 CES2 TRPC4 FIG4 EXOC1 GPATCH4 TMEM219 TMEM169 SALL2 CA10 C16orf46
RNF26 MMS22L PCNA-AS1 ATP5F1C ZBTB8A SEC22A RFX3 SIX3 FBXL15 TRAIP NDUFA2 ATP5PF SH3RF2 COXFA4 INKA2 ZDHHC18 CPNE8 ZNF33B SNX4 TARBP1 PCNX2 ZNF749 TMEM242 GOLM1 RBSN
TRIP11 ACAT2 SLC18B1 ACSS1 ACSM3 CRH TNKS2 DNAJC27 ZNF18 PHKG2 CBR3 BTF3L4 BBS1 CSNK1G3 CECR2 FIRRM AK4 ACTL6A ZNF93 KNOP1 PCDHAC2 CEP85L MIR933 UBE2D3 LOC93622
PDPR BOD1L1 CKS2 WWP2 VWA3A TIGD2 PTP4A1 FPGS CASP12 MARK4 KHDC1 DNAH9 MOCS3 NDUFV1 ASB16-AS1 SUOX C1orf52 PUDP ZNF148 CPPED1 EIF3E RGS9 LOC399815 AQR TMSB4X
VTRNA1-3 PABPC1L ANKRD45 UBLCP1 SYVN1 BDH2 DEPDC1B H4C1 LPAR4 TMEM201 PALB2 PIGV CTC1 TLCD5 JAGN1 NME5 CCDC82 NRBF2 CCDC138 MGC2889 IST1 TRIM41 PTK7 TEN1-CDK3 PTGFR
CKMT2 AQP3 USP28 LOC100130992 RTN4IP1 MON1B STRIP1 ITPRID2 NSFL1C HLF ADPRH TRIM3 KRT10-AS1 CD320 GEMIN8 FHL1 PRXL2A UQCRFS1 MPHOSPH6 KDM4C ZNF354A LGALS8-AS1 CP FBXO9 TTI2
PIK3IP1 EIF2B5 TIMM10 ERCC4 SNRNP200 USP19 R3HDM4 NINL SPRY3 SNORD35B PCDHB7 MIR2117 MADD RNF144B ZNF454 EI24 ADPRM TXNDC5 TWF1 IGHMBP2 TMEM108 RARS1 LHFPL1 STX4 SH3BGRL3
BRD4 AHDC1 GNB2 DBNDD2 ZNF835 SPAG5 POGLUT3 SNHG11 IRAK1BP1 RPS6KB1 SON ZNF300P1 ZFYVE1 AEN DCAF4 ZNF181 FGA RRN3 FBXO43 SRP54 BBS5 MAGI2 IQCB1 CENPW SARS2
SLCO4C1 OIP5 DZIP1L RPL23AP7 IFRD2 DTL CAPSL SAMD5 COL21A1 RNASEK-C17orf49 ARMC7 RPL35A RPL7L1 CNR1 MCM5 MIR4757 NAIF1 SHQ1 DDX39A SORD TCAF2 BCO1 ZFR EIF6 EXO1
ZNF160 C9orf40 MRPS5 ZNF622 LIG3 MRPS9 ARHGAP44 POMK SNRPC TOMM70 DDX60L KPNA5 CCDC144BP CFAP418 MIR300 KIF15 CCT4 ZNF678 MTHFD2L CPLANE2 ZNF527 GRB14 CEP152 OGG1 ZNF799
ERCC6L2-AS1 TMEM67 ETFA DDX11 SECISBP2L RACGAP1 SGK3 TIMM10B OSBPL10 TEN1 MIR4783 ERBB2 BABAM1 WBP4 GABRA2 ALG1 TCOF1 NHSL1-AS1 TMEM38B C2CD4A QTRT2 SPMIP4 AP1M2 PUM3 SLC9A8
OBI1 METTL1 NME2 GORASP2 C10orf95 TTC27 RNF115 BAD SPC24 NBAS MARK2P9 SLC35D1 AXDND1 RETSAT SMYD3 SNTB1 EHD3 CDC123 SKA2 RUMY4 ARL14EP SLC2A12 GPR75-ASB3 TMEM54 METTL2B
MRPS27 C2orf42 MDH1 THNSL1 TBC1D19 PDP2 SNW1 RBMS2 SLC25A24 POLR1C LOC286059 CTXN2 PACRGL GPR101 POLR1H PPP2R5D ANKRD54 SDSL PWP1 MIR596 ZNF45 RAB27A RUFY1 TPI1 FBXO40
ZNF155 C19orf48P SLC30A7 EPB41 TTC21B SNX15 MRPL49 RTF2 ZNF674 ZNF14 NPR3 ARHGAP1 C14orf119 DCAF1 PMS2P4 PCDHGA2 IMP4 WDR7 SNX8 TMEM161A TLE2 MIR378D2 PEX2 BUD31 SNRNP40
ERVMER34-1 PARPBP MRPL47 ZNF365 RPL22 THYN1 CBY1 TEX30 MBTPS2 NPR1 MTHFD1L FIBP TMEM208 SLIRP COA4 SEC24C CEP162 TREX1 ZNF658 NPL DNAJC14 TMEM53 ZNF81 KDM8 DPYSL3
ZNF615 LSM3 TEF PARD6A ARPIN-AP3S2 DMRTA1 AP3S2 ZNF408 ERICH6 PTRH2 USP47 PCGF1 TEDC2 FGF5 SPIN4 MON1A LARS2 ENTREP1 FAM161A MELK ELK4 JRKL SUPT6H OVOL2 SNORD49B
HSD17B7P2 GSTM2 DAP3 LOC283922 CAMK1 CCDC167 SNX6 SUMF1 ZNF44 CYFIP2 PCDHA5 ZNF257 ZSCAN20 SURF6 ZNF624 DBNL LOC730101 EPHX1 ZNF714 TIMM8B ARHGAP31 ZNRF2 PTDSS2 ZC3H4 USP11
CLXN FER1L5 LMNTD1 EIF2AK4 ADAMTSL1 LSM11 REPS2 RDH14 SIRT6 ISG15 GALC DGKH RAB4B FCHO1 NBPF3 TAB1 LOC391322 YIPF1 TMEM41B HTR1E NAA16 SYPL1 LYNX1 ATP6AP2 PPARD
ZMAT4 BTN3A1 PCBP1 EMC3 GBA1LP C1orf115 CEP290 ARL1 AP1M1 DNAJC24 UNC13A NUP62CL TRMO ZSCAN16 TSLIG3C ZNF169 NCLN PNISR GTF2E1 BLOC1S3 PPP1R42 AGL SAMM50 SHCBP1 RAB3C
PSMC5 PEBP1 BCAP29 ZNF585A ZDHHC1 NUDT17 KATNAL1 ACTRT3 CACUL1 PM20D1 CCDC93 ABCA15P HIRIP3 CDK11B PRO0611 MRPL46 BRMS1L OSR2 RBMX2 SIRAL1 GPALPP1 KDM2B CKS1B AIDA ARL2BP
SGK2 THBD COQ5 ERG28 TRPC6 LOC100129518 APOM PPP2R1A ABCD4 CDC14B TNC ZNF671 AK3 CCDC180 ZMYM3 NEK10 ARHGAP32 FANCD2 TSPAN19 AP3M1 FADS1 LOC100126784 ISG20 RRP1 MAMDC2
DNAAF11 ENHO MCMDC2 TNFSF12-TNFSF13 ZNF577 XKR7 C5orf34 ATP6V0E2 GNRHR2 PRODH LAMC2 CCDC39 MIR9-2 ATP5MJ SLC38A9 SLC10A4 SLC25A35 GPR137 HPS5 DDX60 TRIM29 PHOSPHO2-KLHL23 FBXL9P STK11IP CISD2
TMEM222 ZNF519 KRT8 ALPK1 USP18 ZNF670 SNX19 OSBPL1A HAR1B SLC25A40 CD276 MPP7 LOC389765 SERTAD4-AS1 RMI2 SLC38A11 TLE6 CENPH PSENEN METTL6 DDX12P MAN2C1 CCDC117 SNX7 ZNF285
NKAPD1 VTRNA2-1 RNF138 DLL4 C4orf33 ITPR1 TFPT TRAF1 TCHP KIF4A PSMC4 PSMB7 MTMR8 APOOL PLS1 ZNF780B NIPAL1 DEUP1 ALDH1B1 TSEN15 NR1D1 B3GALT4 SUMO1 CLSTN3 ABHD6
PCNP SSU72 CSTF2T HCG11 PINX1 FKTN MIR564 ANKZF1 SLC14A1 LOC100134868 LOC100131496 C10orf88 CCS MORN5 RPP38-DT LOC283683 SAP30BP SPNS1 OXNAD1 C18ORF21 NDUFB9 ANXA11 NOLC1 E2F8 METTL17
SERPINB8 MGC72080 RNF103 TFG SLC35H1 PCDHB14 DCXR NME1 PRLHR DKK4 MITF TAF9B MEN1 CDKN2B CNTNAP1 LMBRD2 TMEM87A NPTN SC5D ZNF420 SDF2 ZNF292 MCEE ADH6 GSTK1
LOC100505715 RIOK2 CHAC1 SMURF1 ELOVL6 KIF6 NUP62 DUSP12 RBM7 C10orf67 TIMM17A PRDM15 MIR4429 DSTYK IL15RA SEZ6 MORC3 EVA1B BLOC1S5-TXNDC5 TSPAN13 TMEM107 DPM1 ZNF660 JPT1 IGFBP5
G6PC3 ATG13 PSMB1 TTI1 SLC50A1 HARS1 SLC45A3 ZC3HC1 FAM162B DAAM1 APBB1 CNOT9 TBL3 EIF2B1 POLE3 TMED2 FAM161B CD83 TGS1 ZNF502 FAM221B TRAM1L1 IER5 LDHC ZNF771
TMEM14C CRY2 ZNG1E CPSF6 TTLL11 PIAS1 PRKRIP1 MX2 ZNF414 B3GAT2 CEBPZ PREPL FMR1 ELAVL4 CCDC169-SOHLH2 FCF1 ATIC SNORD49A ACP2 EDC3 DCAKD KCNT2 RBM18 PDCD4 ARSK
GPR63 TBC1D7 CIZ1 TMEM101 TNFSF12 MYO1E VPS36 PCDHA1 BRAP ZNF16 PIGM EDEM1 CENPA LINC00173 DKK2 VAMP7 COIL U2SURP COQ4 MND1 SMIM15 LOC100507462 MRPL13 CENPM FAM169A
RALGAPB USP51 KIRREL2 TACO1 ATPSCKMT EFCAB6 ZNF235 ARPC5 LEPROTL1 BLMH GLO1 SYS1-DBNDD2 NDUFAF1 NSL1 USP2 NFKBID TNIP2 ZNF629 GPX8 REEP1 ECM2 ZNF213 SLC7A11 UBE2I LNX1
USP10 ARFGAP2 GJC3 ACOT7 KCTD19 C5orf15 MCRS1 CCDC124 KIF9 NDUFB1 RHBG CSK MCOLN1 WDFY1 PCDHB6 C22orf23 BID MED6 LXN ENTPD4 TOP3B NT5C2 MYSM1 CCDC150 EEF1AKMT3
ORC2 VDAC2 SGO2 CDC25C MAP2K5 FYRD1 ZNF692 BBS9 WDPCP LNP1 SIAH3 ERV3-1 CCDC51 ZNF142 GLE1 LTV1 TRAPPC1 SMG9 MFSD8 NME9 BBS2 MPHOSPH10 ABHD14A UTP3 ST6GALNAC6
RABEPK RING1 NIPSNAP3A HARBI1 MIR3651 LDHB SNHG20 VSTM5 DHRS1 EDARADD NGLY1 IL15 ACOT1 MPI ATRN CTSC CNPY2 BCAT2 CDK5RAP2 PNO1 LAMP3 DAPK3 NCMAP RPL27 C1QBP
B3GNT5 GOLGA7 BCAM RAB38 ANKRD26 CETN4P ZNF610 LOC100499484 DTNA RAD54L PDCD5 SDE2 ZFP64 GPR75 PPARGC1A IL10RB EAF2 PTCH1 DYNC1I1 IRAG2 EVC INPP5J TMEM62 GTF2H1 SLC9B1
IL17RC PNPO ABCB9 SLC35B1 FAM156A PSMG4 FUT2 COG4 USF1 SYBU STAR EIF4EBP3 MIR3184 ANO3 ECHDC2 RAET1G GRM3 AP4E1 ARRB2 ATXN7L3 YIPF4 ZNF486 MYO3A GTPBP3 TPRKB
ZNF793 H2BC11 SPATA32 RAMAC GMFB CRABP2 ORC3 VASH2 TRAF5 ADAM10 TOMM22 CNEP1R1 FKBPL DSCAM POP7 NUBPL RABL2A NECTIN3-AS1 ANK2 ACADL TBC1D23 HERC6 MBD4 PHF14 LIAS
CCDC149 MIR618 LOC100287036 SLC30A4 GRIPAP1 RNF31 YEATS2 ZNF391 LEMD2 NUP85 FAM120B SLC35A1 ZCRB1 PPIH ZNF525 ADCK1 CENPE ZNF790 MRPL1 ID1 SLC25A48 CEP41 ZNF586 GABRA4 GINS1
CDK1 ARPC1A MCM3 MRE11 XIAP ZBBX LIMD1 VPS33B RANGRF PRCC INTS6L ZGRF1 ZNF701 ARF6 CLVS1 LOC554206 MDP1 DCAF11 PSME3 GOLT1B SUGT1 CHRNA1 LINC00488 SNX5 CENPBD1P
CSRNP2 CCNB2 SF3B5 TMEM51 RTKN2 NEU1 METTL18 ABTB3 CHAC2 PPIL3 LOC730102 BCL2L12 C12orf75 KCNK6 TMEM115 ZNF605 NF2 ERLN DVL3 POP1 RPAIN AASDH SPICE1 RPPH1 RBM22
TMEM94 SRP72 LARS1 GFOD1 CAP1 CCDC74A LRPPRC NOL8 LOC389705 CGREF1 PAQR3 TTLL13 TOB2P1 HELQ FAM227B CCDC184 FBXO3 RPS23 ELK3 KIF3B VCP DPY19L1 MSS51 SRP9 MRPL21
MEGF8 NDUFB2 TSPAN33 ZNG1C PDCD2L EIF1AD DNA2 GIT2 LAT2 TMEM145 ABHD14A-ACY1 ZNF273 MMAA HSD17B14 ARL6IP6 RREB1 ABCB8 DHX57 MICU2 NFYC ZNF564 TSHZ1 LACTB RAB27B POLH
BSG TRIM55 ATR TDP2 ZNF844 C2orf76 MAPK6 TAF5 ALG10 DHRS13 TIMM8A LOC729911 RELCH FBXO38 CLSPN TLE3 WASH2P C1QTNF2 JARID2 SLC16A14 WDR3 MCHR1 CEP89 ZNF415 NCKAP5
MAGOHB WFDC3 RPL13AP17 LYRM9 MPV17 TADA3 MC4R ZNF717 UBE2D2 RPL36A-HNRNPH2 RAB4A R3HCC1 PEX11G CCDC61 EBPL TMEM220 NOP9 POLRMT YIPF3 H2BC3 ZNF212 BRIP1 RNF20 ISY1-RAB43 CNRIP1
TSPYL5 MUTYH ZNF77 GNL3L ANKFY1 BCAS3 AAR2 ZNF71 LOC100506713 TYRO3 NEK2 ZNF146 RBBP8 UTP15 WDR12 NPHP1 GNA14 ZDHHC9 NOL7 ATOX1 TMEM116 CCDC13 MAP7 USE1 UNC119B
SLC43A1 OAS2 RGS7BP USH2A ATMIN LOC100289495 ZNF180 TRMT1 C12orf42 THOC5 LOC645434 ERAP1 TTLL3 SEMA6D GTF3C2 CCDC43 RRP7BP
